Organism: Homo sapiens
Source: miEAA, GO Annotations indirect mature

microRNAs (46):
hsa-miR-1-5p, hsa-miR-1236-3p, hsa-miR-1304-3p, hsa-miR-1908-5p, hsa-miR-203b-3p, hsa-miR-2276-3p, hsa-miR-2682-3p, hsa-miR-3065-5p, hsa-miR-3116, hsa-miR-3176, hsa-miR-3529-3p, hsa-miR-3617-5p, hsa-miR-3663-5p, hsa-miR-378a-5p, hsa-miR-3922-3p, hsa-miR-455-3p, hsa-miR-4635, hsa-miR-4680-5p, hsa-miR-4695-3p, hsa-miR-4755-3p, hsa-miR-4757-5p, hsa-miR-4772-3p, hsa-miR-4787-5p, hsa-miR-572, hsa-miR-6131,
hsa-miR-641, hsa-miR-6499-3p, hsa-miR-6516-5p, hsa-miR-661, hsa-miR-663a, hsa-miR-665, hsa-miR-6728-3p, hsa-miR-6736-3p, hsa-miR-6744-3p, hsa-miR-6781-3p, hsa-miR-6787-3p, hsa-miR-6787-5p, hsa-miR-6807-5p, hsa-miR-6817-3p, hsa-miR-6840-3p, hsa-miR-6872-3p, hsa-miR-6878-3p, hsa-miR-6890-3p, hsa-miR-7-5p, hsa-miR-7158-3p, hsa-miR-877-3p

microRNA set: insulin catabolic process (GO:1901143)
